Organism: Xenopus tropicalis
Source: Gene Ontology annotations
Aspect: cellular component
Evidence codes: IBA biological aspect of ancestor

Genes annotated directly (3):
- map10 (microtubule associated protein 10): is active in, IBA
- prc1 (protein regulator of cytokinesis 1): is active in, IBA
- prc1.2 (protein regulator of cytokinesis 1, gene 2): is active in, IBA

GO term: mitotic spindle midzone
The area in the center of the anaphase spindle consisting of microtubules, microtubule bundling factors and kinesin motors where the spindle microtubules from opposite poles overlap in an antiparallel manner.
Identifier: GO:1990023
Parent terms: is a spindle midzone; part of mitotic spindle
